Organism: Mus musculus
Source: miEAA, GO Annotations indirect mature

microRNAs (3):
mmu-miR-20a-5p, mmu-miR-17-5p, mmu-miR-155-5p

microRNA set: metanephric interstitial fibroblast development (GO:0072259)
